gga-miR-6623-3p
Gallus gallus, miRDB v6.0

Method: targets predicted by MirTarget, scored from 50 to 100; a score above 80 is most likely real

Predicted targets, score 80 to 90 (87):
- ABHD2 (abhydrolase domain containing 2)
- ACSL6 (acyl-CoA synthetase long-chain family member 6)
- ADAMTS5 (ADAM metallopeptidase with thrombospondin type 1 motif 5)
- ADAMTS8 (ADAM metallopeptidase with thrombospondin type 1 motif 8)
- ADGRD2 (adhesion G protein-coupled receptor D2)
- AIF1L (allograft inflammatory factor 1 like)
- ALDH1A2 (aldehyde dehydrogenase 1 family member A2)
- AMMECR1L (AMMECR1 like)
- AMPH (amphiphysin)
- ANKS1A (ankyrin repeat and sterile alpha motif domain containing 1A)
- ANO10 (anoctamin 10)
- ATP2C1 (ATPase secretory pathway Ca2+ transporting 1)
- BRWD3 (bromodomain and WD repeat domain containing 3)
- C12orf75 (chromosome 12 open reading frame 75)
- C1R (complement C1r)
- C3orf18 (C3orf18 homolog)
- C4BPS (complement component 4 binding protein, secretory)
- CALCOCO2 (calcium binding and coiled-coil domain 2)
- CANX (calnexin)
- CHST12 (carbohydrate sulfotransferase 12)
- CREB5 (cAMP responsive element binding protein 5)
- CTDSPL (CTD small phosphatase like)
- CUL4A (cullin 4A)
- CYLY (cysteine lyase)
- DCTN4 (dynactin subunit 4)
- DDI2 (DNA damage inducible 1 homolog 2)
- EDNRB2 (endothelin receptor B subtype 2)
- EYA3 (EYA transcriptional coactivator and phosphatase 3)
- FAM117B (family with sequence similarity 117 member B)
- FAM129A (family with sequence similarity 129 member A)
- FIGN (fidgetin, microtubule severing factor)
- FZD4 (frizzled class receptor 4)
- GLCCI1 (glucocorticoid induced 1)
- GPC4 (glypican 4)
- GPRC5B (G protein-coupled receptor class C group 5 member B)
- GTPBP2 (GTP binding protein 2)
- HAVCR (hepatitis A virus cellular receptor homolog)
- IL5RA (interleukin 5 receptor subunit alpha)
- KDM3B (lysine demethylase 3B)
- KIF1B (kinesin family member 1B)
- KPNA5 (karyopherin subunit alpha 5)
- LOC418667 (granulocyte-macrophage colony-stimulating factor receptor subunit alpha-like)
- LYPD1 (LY6/PLAUR domain containing 1)
- LYPD6 (LY6/PLAUR domain containing 6)
- METAP1 (methionyl aminopeptidase 1)
- NBEA (neurobeachin)
- NDRG1 (N-myc downstream regulated 1)
- NPC1 (NPC intracellular cholesterol transporter 1)
- NRG3 (neuregulin 3)
- OPN4 (opsin 4)
- PARM1 (prostate androgen-regulated mucin-like protein 1)
- PCMTD2 (protein-L-isoaspartate (D-aspartate) O-methyltransferase domain containing 2)
- PCNX4 (pecanex 4)
- PPP2R5D (protein phosphatase 2 regulatory subunit B'delta)
- PPTC7 (PTC7 protein phosphatase homolog)
- PREPL (prolyl endopeptidase-like)
- PTBP1 (polypyrimidine tract binding protein 1)
- RAB43 (RAB43, member RAS oncogene family)
- RAD51B (RAD51 paralog B)
- RALGAPB (Ral GTPase activating protein non-catalytic beta subunit)
- RBM27 (RNA binding motif protein 27)
- RGS7BP (regulator of G-protein signaling 7 binding protein)
- RHPN1 (rhophilin Rho GTPase binding protein 1)
- SCARI82 (scavenger receptor class I member 82)
- SCN1A (sodium voltage-gated channel alpha subunit 1)
- SCPEP1 (serine carboxypeptidase 1)
- SLC16A1 (solute carrier family 16 member 1)
- SLC4A1AP (solute carrier family 4 member 1 adaptor protein)
- SLC6A4 (solute carrier family 6 member 4)
- SPAG6 (sperm associated antigen 6)
- SRP9 (signal recognition particle 9)
- STK10 (serine/threonine kinase 10)
- SYS1 (SYS1, golgi trafficking protein)
- TANC2 (tetratricopeptide repeat, ankyrin repeat and coiled-coil containing 2)
- TMEM80 (transmembrane protein 80)
- TNIP1 (TNFAIP3 interacting protein 1)
- TRIM41 (tripartite motif containing 41, MHCB region)
- TXNRD1 (thioredoxin reductase 1)
- ULK1 (unc-51 like autophagy activating kinase 1)
- WASF3 (WASP family member 3)
- WDR43 (WD repeat domain 43)
- WDR81 (WD repeat domain 81)
- XKR6 (XK related 6)
- XPR1 (xenotropic and polytropic retrovirus receptor 1)
- YIPF6 (Yip1 domain family member 6)
- ZDHHC15 (zinc finger DHHC-type containing 15)
- ZFYVE16 (zinc finger FYVE-type containing 16)

Predicted targets, score 90 to 100 (26):
- AGMO (alkylglycerol monooxygenase)
- ANKS1B (ankyrin repeat and sterile alpha motif domain containing 1B)
- ATP13A3 (ATPase 13A3)
- ATP6V1A (ATPase H+ transporting V1 subunit A)
- CACHD1 (cache domain containing 1)
- CBP2Q1A (corneous beta protein family 2 subfamily Q member 1A)
- CSNK1A1 (casein kinase 1 alpha 1)
- EYA4 (EYA transcriptional coactivator and phosphatase 4)
- GREM2 (gremlin 2, DAN family BMP antagonist)
- HMGB1 (high mobility group box 1)
- ITGB3BP (integrin subunit beta 3 binding protein)
- KCNK9 (potassium two pore domain channel subfamily K member 9)
- LOC101747868 (ly6/PLAUR domain-containing protein 2-like)
- LSP1P1 (lymphocyte-specific protein 1 pseudogene 1)
- PAK2 (p21 (RAC1) activated kinase 2)
- PHF21A (PHD finger protein 21A)
- PLEKHD1 (pleckstrin homology and coiled-coil domain containing D1)
- PODN (podocan)
- RAB7A (RAB7A, member RAS oncogene family)
- SCN2A (sodium voltage-gated channel alpha subunit 2)
- SH3PXD2B (SH3 and PX domains 2B)
- SOX12 (SRY-box 12)
- TEAD3 (TEA domain transcription factor 3)
- TENM2 (teneurin transmembrane protein 2)
- TENT5A (terminal nucleotidyltransferase 5A)
- TMED10 (transmembrane p24 trafficking protein 10)

Transcript models since retired from RefSeq, score 80 or more (78):
- XM_015294372
- XM_015294475
- XM_015298758
- XM_015289635
- XM_015284033
- XM_004946815
- XM_015289737
- XM_015284710
- XM_015297521
- XM_015284038
- XM_004935372
- XM_015294795
- XM_015294793
- XM_004943327
- XM_015291208
- XM_015284032
- XM_015297522
- XM_004949225
- XM_015283324
- XM_015278144
- XM_004935737
- XM_015287913
- XM_015291594
- XM_015294463
- XM_015298362
- XM_004935738
- XM_015284041
- XM_015284043
- XM_015284037
- XM_015285687
- XM_015283320
- XM_015284023
- XM_015283954
- XM_004946817
- XM_015278760
- XM_015289633
- XM_015284028
- XM_421181
- XM_015284025
- XM_015294351
- XM_015284030
- XM_015297523
- XM_015287588
- XM_015284039
- XM_004936123
- XM_015284031
- XM_015284586
- XM_015278148
- XM_015284029
- XM_015284705
- XM_015289871
- XM_015297727
- XM_015284040
- XM_015284016
- XM_015294798
- XM_015283334
- XM_015284034
- XM_015284024
- XM_419735
- XM_015298374
- XM_015284042
- XM_015284697
- XM_015284035
- XM_015284027
- XM_015293332
- XM_015283795
- XM_015284022
- XM_004939248
- XM_015289634
- XM_415281
- XM_015281400
- XM_419968
- XM_015289870
- XM_015278149
- XM_004946810
- XM_015289631
- XM_004935734
- XM_015278509
